Organism: Caenorhabditis elegans
Source: Alliance of Genome Resources disease annotations
Evidence codes: IEA electronic annotation

Associated genes (4):
- tni-1 (Troponin I 1): implicated via orthology, IEA based on TNNI3 (Hsa), Tnni3 (Mmu)
- tni-3 (Troponin I 3): implicated via orthology, IEA based on TNNI3 (Hsa), Tnni3 (Mmu)
- tni-4 (Troponin I 4): implicated via orthology, IEA based on TNNI3 (Hsa), Tnni3 (Mmu)
- unc-27 (Troponin I 2): implicated via orthology, IEA based on TNNI3 (Hsa), Tnni3 (Mmu)

Disease: hypertrophic cardiomyopathy 7
A familial hypertrophic cardiomyopathy that has material basis in heterozygous mutation in the TNNI3 gene on chromosome 19q13.4.
Identifier: DOID:0110313
Synonyms: CMH7; familial hypertrophic cardiomyopathy 7
Parent terms: is a familial hypertrophic cardiomyopathy
